Gene set: Thrombomodulin anomalies familial
Species: Homo sapiens
Database: Enrichr library Rare Diseases AutoRIF ARCHS4 Predictions
Set type: genes associated with a disease
Resource: https://amp.pharm.mssm.edu/geneshot/

Genes (200):
A1CF A2M ABCB11 ABCB4 ABCC2 ABCC6 ABCG5 ABCG8 ACOT12 ACOX2 ACSM2A ACSM2B ACSM5 ACSS3 ADH1A ADH4 ADH6 AFM AGT AGXT AGXT2 AHSG AKR1C4 ALB ALDH4A1
AMBP ANG ANGPTL3 AOX1 APCS APOA2 APOA5 APOB APOC1 APOC2 APOC3 APOC4-APOC2 APOF APOH APOM ARG1 ASGR1 ASGR2 BAAT BHMT2 BPIFB2 C1S C2 C2orf72 C3
C3P1 C4A C4B C4BPA C4B_2 C5 C6 C8A C8B C9 CES1 CFB CFHR1 CFHR2 CFHR3 CFHR4 CFHR5 CFI COL27A1 CP CPB2 CPN1 CRYAA CYP2C8 CYP2C9
CYP2D6 CYP2E1 CYP4A11 CYP4A22 CYP8B1 DPYS EHHADH ENTPD5 EPHX1 F10 F11 F12 F13B F2 F5 F7 F9 FGA FGB FGFR4 FGG FGL1 FMO3 FMO5 FTCD
G6PC1 GCKR GJB1 GPC3 GYS2 HAO1 HAO2 HGD HGFAC HLF HNF4A HNMT HP HPD HPN HPR HPX HRG HSD17B6 HYAL1 IGFBP1 INHBC ITIH1 ITIH2 ITIH3
ITIH4 KNG1 MAT1A MATN3 MBL2 MLXIPL MST1 MST1P2 MTND4P20 NR0B2 NR1H4 NR1I2 ORM1 ORM2 OTC PAH PCSK6 PGLYRP2 PIPOX PLG PLGLB2 PON1 POR PROC PRODH2
PROS1 RBP4 RGN RP11-404G16.2 RP11-407N17.3 RP11-903H12.5 RP4-608O15.3 RP5-966M1.6 SAA4 SARDH SEC16B SELENOP SEMA4G SERPINA1 SERPINA10 SERPINA11 SERPINA3 SERPINA4 SERPINA5 SERPINA7 SERPINC1 SERPIND1 SERPINF1 SERPINF2 SLC13A5
SLC17A2 SLC22A1 SLC22A7 SLC25A47 SLC2A2 SLC38A3 SLC39A14 SLCO1B1 SMLR1 SNTB1 SULT2A1 TAT TDO2 TF TFR2 TM4SF5 TMPRSS6 UGT1A4 UGT2B10 UGT2B15 UGT2B27P UGT2B4 UGT2B7 UROC1 VTN
